Beta-L-Arabinose
Homo sapiens, Probes & Drugs

Targets (5):
- AMPC: biochemical pActivity 5.3
- PPO1: biochemical pActivity 4.0
- PPO2: biochemical pActivity 4.0
- PPO3: biochemical pActivity 4.0
- PPO4: biochemical pActivity 4.0
